Organism: Mus musculus
Source: Enrichr library KOMP2 Mouse Phenotypes 2022
Set type: genes associated with a phenotype
Resource: https://www.mousephenotype.org/

Genes (9):
Gnptg Bmp6 Tph2 Casp2 Spred2 Celsr1 Tmem237 Mc5r Ptgis

Gene set: Increased Brain Size (MP:0005238)
